# protein kinase inhibitor activity

Organism: Saccharomyces cerevisiae S288C
Source: Gene Ontology annotations
Aspect: molecular function
Evidence codes: IBA biological aspect of ancestor; IDA direct assay; IMP mutant phenotype

Binds to and stops, prevents or reduces the activity of a protein kinase.

Genes annotated directly (6):
- MAK11 (Mak11p): enables, IBA
- LRE1 (Lre1p): enables, IDA (has input MOB2) PMID:23954433; IDA (has input CBK1) PMID:23954433
- GIR2 (Gir2p): enables, IDA PMID:19448108
- YIH1 (Yih1p): enables, IMP PMID:15126500
- GCN2 (serine/threonine-protein kinase GCN2): enables, IMP PMID:28057755
- ISC10 (Isc10p): enables, IDA (happens during meiotic cell cycle phase; has input SMK1) PMID:32423992

Further genes annotated to more specific terms (12):
SPL2, CKB2, CKB1, PHO81, GPB1, CIP1, GPB2, FAR1, CDC6, BCY1, SIC1, MMS21

Identifier: GO:0004860
Parent terms: is a kinase inhibitor activity; is a protein kinase regulator activity
Child terms with annotated genes: protein serine/threonine kinase inhibitor activity (12)
